microRNA set: positive regulation of viral transcription (GO:0050434)
Species: Rattus norvegicus
Database: miEAA, GO Annotations indirect mature

microRNAs (2):
rno-miR-34a-3p rno-miR-34a-5p
